Transcription factor: MEN1 (menin 1)
Species: Homo sapiens
Database: TFLink, small-scale evidence

Targets (12):
- BRCA1 (BRCA1 DNA repair associated): inferred by curator [TRRUST]; PMID 23648481, 29087512
- CASP8 (caspase 8): inferred by curator [TRRUST]; PMID 17766243, 29087512
- CDKN1B (cyclin dependent kinase inhibitor 1B): chromatin immunoprecipitation assay, inferred by curator [GTRD, TRRUST]; PMID 10523037, 29087512, 27924024
- CDKN2C (cyclin dependent kinase inhibitor 2C): chromatin immunoprecipitation assay, inferred by curator [GTRD, TRRUST]; PMID 10523037, 29087512, 27924024
- GAST (gastrin): inferred by curator [TRRUST]; PMID 21852362, 29087512
- GATA3 (GATA binding protein 3): chromatin immunoprecipitation assay, inferred by curator [GTRD, TRRUST]; PMID 27924024, 29087512, 20484083
- JUND (JunD proto-oncogene, AP-1 transcription factor subunit): chromatin immunoprecipitation assay, inferred by curator [GTRD, TRRUST]; PMID 29087512, 27924024, 22327296
- PBX1 (PBX homeobox 1): inferred by curator [TRRUST]; PMID 29087512, 17024155
- PRL (prolactin): inferred by curator [TRRUST]; PMID 29087512, 17024155
- RAD51 (RAD51 recombinase): inferred by curator [TRRUST]; PMID 23648481, 29087512
- RAD51AP1 (RAD51 associated protein 1): inferred by curator [TRRUST]; PMID 23648481, 29087512
- TERT (telomerase reverse transcriptase): inferred by curator [TRRUST]; PMID 29087512, 18754863
